Compounds and their targets, DrugCentral
Organism: Bacillus subtilis (strain 168)

cefalexin: Penicillin-binding protein 3 (pbpC; enzyme)
cefetamet pivoxil: Penicillin-binding protein 3 (pbpC; enzyme)
ciprofloxacin: DNA topoisomerase 4 subunit A (parC; pIC50 5.658; enzyme)
furosemide: Holo-[acyl-carrieir-protein] synthase (acpS; pIC50 4.9; enzyme)
methionine: S-ribosylhomocysteine lyase (luxS; pKi 4.21; unclassified)
triclosan: Enoyl-[acyl-carrier-protein] reductase [NADH] FabI (fabI; pIC50 6.3; enzyme)
